glucose metabolic process
Homo sapiens, Harmonizome dataset GO Biological Process Annotations 2015

The chemical reactions and pathways involving glucose, the aldohexose gluco-hexose. D-glucose is dextrorotatory and is sometimes known as dextrose; it is an important source of energy for living organisms and is found free as well as combined in homo- and hetero-oligosaccharides and polysaccharides. (Gene Ontology, GO_0006006)

Link: http://amigo.geneontology.org/amigo/term/GO:0006006
Set type: biological process

Genes (134):
- ADIPOQ (adiponectin, C1Q and collagen domain containing)
- AGL (amylo-alpha-1,6-glucosidase and 4-alpha-glucanotransferase)
- AIMP1 (aminoacyl tRNA synthetase complex interacting multifunctional protein 1)
- AKR1A1 (aldo-keto reductase family 1 member A1)
- AKT1 (AKT serine/threonine kinase 1)
- AKT2 (AKT serine/threonine kinase 2)
- ALDH5A1 (aldehyde dehydrogenase 5 family member A1)
- ALDOA (aldolase, fructose-bisphosphate A)
- ALDOB (aldolase, fructose-bisphosphate B)
- ALDOC (aldolase, fructose-bisphosphate C)
- APOD (apolipoprotein D)
- ATF3 (activating transcription factor 3)
- ATF4 (activating transcription factor 4)
- BAD (BCL2 associated agonist of cell death)
- BRS3 (bombesin receptor subtype 3)
- CACNA1A (calcium voltage-gated channel subunit alpha1 A)
- CPT1A (carnitine palmitoyltransferase 1A)
- CRTC2 (CREB regulated transcription coactivator 2)
- CRY1 (cryptochrome circadian regulator 1)
- DCXR (dicarbonyl and L-xylulose reductase)
- DLAT (dihydrolipoamide S-acetyltransferase)
- ENO1 (enolase 1)
- ENO2 (enolase 2)
- ENO3 (enolase 3)
- FABP5 (fatty acid binding protein 5)
- FBP1 (fructose-bisphosphatase 1)
- FBP2 (fructose-bisphosphatase 2)
- G6PC1 (glucose-6-phosphatase catalytic subunit 1)
- G6PC2 (glucose-6-phosphatase catalytic subunit 2)
- G6PC3 (glucose-6-phosphatase catalytic subunit 3)
- G6PD (glucose-6-phosphate dehydrogenase)
- GAA (alpha glucosidase)
- GALM (galactose mutarotase)
- GAPDH (glyceraldehyde-3-phosphate dehydrogenase)
- GAPDHS (glyceraldehyde-3-phosphate dehydrogenase, spermatogenic)
- GBE1 (1,4-alpha-glucan branching enzyme 1)
- GCK (glucokinase)
- GDPGP1 (GDP-D-glucose phosphorylase 1)
- GHRL (ghrelin and obestatin prepropeptide)
- GOT1 (glutamic-oxaloacetic transaminase 1)
- GOT2 (glutamic-oxaloacetic transaminase 2)
- GPD1 (glycerol-3-phosphate dehydrogenase 1)
- GPD2 (glycerol-3-phosphate dehydrogenase 2)
- GPI (glucose-6-phosphate isomerase)
- GYG1 (glycogenin 1)
- GYG2 (glycogenin 2)
- GYS1 (glycogen synthase 1)
- GYS2 (glycogen synthase 2)
- H6PD (hexose-6-phosphate dehydrogenase/glucose 1-dehydrogenase)
- HK2 (hexokinase 2)
- IGF2 (insulin like growth factor 2)
- IGFBP5 (insulin like growth factor binding protein 5)
- INPPL1 (inositol polyphosphate phosphatase like 1)
- INS (insulin)
- IRS2 (insulin receptor substrate 2)
- KCNJ11 (potassium inwardly rectifying channel subfamily J member 11)
- LEP (leptin)
- LRP5 (LDL receptor related protein 5)
- MAPK14 (mitogen-activated protein kinase 14)
- MDH1 (malate dehydrogenase 1)
- MDH2 (malate dehydrogenase 2)
- NHLRC1 (NHL repeat containing E3 ubiquitin protein ligase 1)
- NISCH (nischarin)
- NPY1R (neuropeptide Y receptor Y1)
- OAS1 (2'-5'-oligoadenylate synthetase 1)
- OMA1 (OMA1 zinc metallopeptidase)
- ONECUT1 (one cut homeobox 1)
- PC (pyruvate carboxylase)
- PCK1 (phosphoenolpyruvate carboxykinase 1)
- PCK2 (phosphoenolpyruvate carboxykinase 2, mitochondrial)
- PDHA1 (pyruvate dehydrogenase E1 subunit alpha 1)
- PDHA2 (pyruvate dehydrogenase E1 subunit alpha 2)
- PDHB (pyruvate dehydrogenase E1 subunit beta)
- PDK1 (pyruvate dehydrogenase kinase 1)
- PDK2 (pyruvate dehydrogenase kinase 2)
- PDK3 (pyruvate dehydrogenase kinase 3)
- PDK4 (pyruvate dehydrogenase kinase 4)
- PDX1 (pancreatic and duodenal homeobox 1)
- PER2 (period circadian regulator 2)
- PFKFB1 (6-phosphofructo-2-kinase/fructose-2,6-biphosphatase 1)
- PFKFB2 (6-phosphofructo-2-kinase/fructose-2,6-biphosphatase 2)
- PFKFB3 (6-phosphofructo-2-kinase/fructose-2,6-biphosphatase 3)
- PFKFB4 (6-phosphofructo-2-kinase/fructose-2,6-biphosphatase 4)
- PFKL (phosphofructokinase, liver type)
- PFKM (phosphofructokinase, muscle)
- PFKP (phosphofructokinase, platelet)
- PGAM1 (phosphoglycerate mutase 1)
- PGAM2 (phosphoglycerate mutase 2)
- PGK1 (phosphoglycerate kinase 1)
- PGM1 (phosphoglucomutase 1)
- PGM2 (phosphoglucomutase 2)
- PGM2L1 (phosphoglucomutase 2 like 1)
- PGM5 (phosphoglucomutase 5)
- PHKA1 (phosphorylase kinase regulatory subunit alpha 1)
- PHKA2 (phosphorylase kinase regulatory subunit alpha 2)
- PHKB (phosphorylase kinase regulatory subunit beta)
- PHKG1 (phosphorylase kinase catalytic subunit gamma 1)
- PHKG2 (phosphorylase kinase catalytic subunit gamma 2)
- PIK3CA (phosphatidylinositol-4,5-bisphosphate 3-kinase catalytic subunit alpha)
- PKLR (pyruvate kinase L/R)
- PKM (pyruvate kinase M1/2)
- PPARD (peroxisome proliferator activated receptor delta)
- PPARGC1A (PPARG coactivator 1 alpha)
- PPP1R3C (protein phosphatase 1 regulatory subunit 3C)
- PPP2R5D (protein phosphatase 2 regulatory subunit B'delta)
- PRKAA1 (protein kinase AMP-activated catalytic subunit alpha 1)
- PRKACA (protein kinase cAMP-activated catalytic subunit alpha)
- PRKACB (protein kinase cAMP-activated catalytic subunit beta)
- PRKACG (protein kinase cAMP-activated catalytic subunit gamma)
- PYGB (glycogen phosphorylase B)
- PYGL (glycogen phosphorylase L)
- PYGM (glycogen phosphorylase, muscle associated)
- RBP4 (retinol binding protein 4)
- RPS27A (ribosomal protein S27a)
- SDS (serine dehydratase)
- SERP1 (stress associated endoplasmic reticulum protein 1)
- SLC25A1 (solute carrier family 25 member 1)
- SLC25A10 (solute carrier family 25 member 10)
- SLC25A11 (solute carrier family 25 member 11)
- SLC25A12 (solute carrier family 25 member 12)
- SLC25A13 (solute carrier family 25 member 13)
- SLC37A4 (solute carrier family 37 member 4)
- SORD (sorbitol dehydrogenase)
- TCF7L2 (transcription factor 7 like 2)
- TFAP2B (transcription factor AP-2 beta)
- TKTL1 (transketolase like 1)
- TNF (tumor necrosis factor)
- TPI1 (triosephosphate isomerase 1)
- UBA52 (ubiquitin A-52 residue ribosomal protein fusion product 1)
- UBB (ubiquitin B)
- UBC (ubiquitin C)
- UGP2 (UDP-glucose pyrophosphorylase 2)
- USF1 (upstream transcription factor 1)
- WDTC1 (WD and tetratricopeptide repeats 1)
